Organism: Bos taurus
Source: Gene Ontology annotations
Aspect: cellular component
Evidence codes: IBA biological aspect of ancestor; IEA electronic annotation; ISS sequence or structural similarity

Genes annotated directly (7):
- AGO1: part of, IBA; IEA
- AGO2: part of, IEA; ISS; IBA
- AGO3: part of, IBA; IEA
- DHX9 (DExH-box helicase 9): part of, IEA; ISS
- DICER1 (dicer 1, ribonuclease III): part of, IEA; ISS
- PRKRA (protein activator of interferon induced protein kinase EIF2AK2): part of, IBA
- TARBP2: part of, IEA; ISS; IBA

Genes annotated directly: part of, IEA (279):
MIR490, MIR30F, DDX6, MIR103-2, MIR223, MIR544A, MIR582, MIR877, MIR146B, MIR135A-1, MIR136, MIR135A-2, MIR128-2, MIR365-1, MIR195, MIR302A, MIRLET7B, MIR184, MIR202, MIR215, MIR433, LOC101905136, MIR98, MIR450B, MIR503,
MIR20B, MIR18A, MIR345, MIR181A-2, MIR154C, MIR196A-2, MIR214, MIR873, MIR192, MIR3120, AGO4, MIR191, MIR149, MIR146A, MIR19A, MIR656, MIR19B, MIR20A, MIR106B, MIR124B, MIR488, MIR154B, MIR26A-2, MIR101-2, MIR150,
MIR224, MIR133A-1, MIR196B, MIR410, MIR491, MIR7-2, MIR200B, MIR144, MIR148A, MIR323B, MIR25, MIR29E, MIR206, MIR190A, MIR655, MIR324, MIRLET7A-1, MIR92A-1, MIR26A-1, MIRLET7A-3, TNRC6A, MIR107, MIR653, MIR212, MIR139,
XPO5, MIR24-1, MIRLET7A-2, MIR147, MIR27A, MIR504, MIR551B, MIR502A-1, MIR18B, MIR153-1, MIR450A-2, MIR448, MIR377, MIR1296, MIR628, MIR761, MIR99A, MIR328, DCP2, MIR122, MIR194-2, MIR210, MIR129-1, MIR454, MIR133A-2,
MIR302D, MIR30D, MIR196A-1, MIR183, MIR26C, MIR32, MIR155, MIR106A, MIR222, MIR631, MIR424, MIR133B, MIR205, MIR330, MIR339A, MIR338, MIR497, MIR15A, MIR367, MIR125A, MIR302B, MIR216A, MIR145, MIR16A, MIR218-2,
MIR140, MIR30E, MIR541, MIR96, MIR299, MIR217, MIR29B-2, MIR1-2, MIR1307, MIR383, MIR221, MIR15B, MIR30A, MIR17, MIR124A-1, MIRLET7C, MIR487B, MIR16B, MIR370, MIR197, MIR23B, MIR135B, MIRLET7D, MIR1287, MIR133C,
MIR181A-1, MIR7-1, MIR365-2, MIR382, MIR500, MIR29A, MIR452, MIR130A, MIR21, MIR542, MIR186, MIR181C, MIR323, MIR127, MIR152, MIR128-1, MIR24-2, MIR551A, MIR187, MIR453, MIR487A, MIR874, MIR425, MIR132, LOC132343391,
MIR30C, MIRLET7I, MIR19B-2, MIR494, MIR200A, MIR1388, MIR369, MIR125B-1, MIR100, MIR499, MIR671, MIR129-2, MIR29C, MIR199A-1, MIR29B-1, MIR33A, MIR125B-2, LOC100616526, MIRLET7F-1, MIRLET7F-2, MIR10A, MIR326, MIR93, MIR211, MIR1306,
MIR1185, MIR489, MIR505, MIR342, MIR1251, MIR181B-2, MIR101-1, MIR103-1, MIR940, MIR10174, MIRLET7E, MIR9-1, MIR218-1, MIR153-2, MIR143, MIR105A, MIR126, MIR124A-2, MIR450A-1, MIR764, MIR148B, MIR502B, MIR23A, MIR219-2, MIR138-2,
MIR1249, MIR190B, MIR1-1, MIR33B, MIR105B, MIR29D, MIR22, MIR199B, MIR331, MIR539, MIR142, MIRLET7G, MIR486, MIR744, MIR219-1, MIR496, LOC113633884, MIR320A-2, MIR431, MIR216B, MIR204, MIR375, MIR194B, MIR302C, MIR876,
MIR346, MIR10B, MIR26B, MIR423, MIR92A-2, MIR137, MIR665, MIR99B, MIR138-1, MIR199A-2, MIR134, MIR27B, MIR194-1, MIR141, MIR296, MIR409A, MIR455, LIMD1, MIR484, MIR154A, MIR615, MIR335, MIR9-2, MIR30B, MIR592,
MIR200C, MIR361, MIR381, MIR320A-1

Complexes and other annotated entities (298):
- Bta-Let-7-P1c_pre stem-loop: part of, IEA
- Bta-Let-7-P1d_pre stem-loop: part of, IEA
- Bta-Let-7-P2a1_pre stem-loop: part of, IEA
- Bta-Let-7-P2a2_pre stem-loop: part of, IEA
- Bta-Let-7-P2a3_pre stem-loop: part of, IEA
- Bta-Let-7-P2b1_pre stem-loop: part of, IEA
- Bta-Let-7-P2b2_pre stem-loop: part of, IEA
- Bta-Let-7-P2b3_pre stem-loop: part of, IEA
- Bta-Let-7-P2c1_pre stem-loop: part of, IEA
- Bta-Let-7-P2c2_pre stem-loop: part of, IEA
- Bta-Let-7-P2c3_pre stem-loop: part of, IEA
- bta-let-7a-2 (ENSBTAG00000029881.2): part of, IEA
- Bta-Mir-1-P1_pre stem-loop: part of, IEA
- Bta-Mir-1-P2_pre stem-loop: part of, IEA
- Bta-Mir-1-P3_pre stem-loop: part of, IEA
- Bta-Mir-10-P1b-v1_pre stem-loop: part of, IEA
- Bta-Mir-10-P1b-v2_pre stem-loop: part of, IEA
- Bta-Mir-10-P1c-v1_pre stem-loop: part of, IEA
- Bta-Mir-10-P1c-v2_pre stem-loop: part of, IEA
- Bta-Mir-10-P2c_pre stem-loop: part of, IEA
- Bta-Mir-10-P2d_pre stem-loop: part of, IEA
- Bta-Mir-10-P3c_pre stem-loop: part of, IEA
- Bta-Mir-10-P3d_pre stem-loop: part of, IEA
- Bta-Mir-101-P1-v1_pre stem-loop: part of, IEA
- Bta-Mir-101-P1-v2_pre stem-loop: part of, IEA
- Bta-Mir-101-P2-v1_pre stem-loop: part of, IEA
- Bta-Mir-101-P2-v2_pre stem-loop: part of, IEA
- Bta-Mir-103-P1_pre stem-loop: part of, IEA
- Bta-Mir-103-P2_pre stem-loop: part of, IEA
- Bta-Mir-103-P4_pre stem-loop: part of, IEA
- Bta-Mir-105-P2_pre stem-loop: part of, IEA
- bta-mir-107 (ENSBTAG00000029843.2): part of, IEA
- Bta-Mir-122_pre stem-loop: part of, IEA
- Bta-Mir-124-P1-v1_pre stem-loop: part of, IEA
- Bta-Mir-124-P1-v2_pre stem-loop: part of, IEA
- Bta-Mir-124-P2-v1_pre stem-loop: part of, IEA
- Bta-Mir-124-P2-v2_pre stem-loop: part of, IEA
- Bta-Mir-124-P3-v1_pre stem-loop: part of, IEA
- Bta-Mir-124-P3-v2_pre stem-loop: part of, IEA
- Bta-Mir-126-P2-v3_pre stem-loop: part of, IEA
- Bta-Mir-127_pre stem-loop: part of, IEA
- Bta-Mir-128-P1_pre stem-loop: part of, IEA
- Bta-Mir-128-P2_pre stem-loop: part of, IEA
- Bta-Mir-129-P1_pre stem-loop: part of, IEA
- Bta-Mir-129-P2_pre stem-loop: part of, IEA
- Bta-Mir-130-P1c_pre stem-loop: part of, IEA
- Bta-Mir-130-P3b_pre stem-loop: part of, IEA
- Bta-Mir-1306_pre stem-loop: part of, IEA
- Bta-Mir-1307_pre stem-loop: part of, IEA
- Bta-Mir-132-P1_pre stem-loop: part of, IEA
- Bta-Mir-132-P2_pre stem-loop: part of, IEA
- Bta-Mir-133-P1-v2_pre stem-loop: part of, IEA
- Bta-Mir-133-P2-v1_pre stem-loop: part of, IEA
- Bta-Mir-133-P3-v2_pre stem-loop: part of, IEA
- Bta-Mir-134_pre stem-loop: part of, IEA
- Bta-Mir-135-P1_pre stem-loop: part of, IEA
- Bta-Mir-135-P2_pre stem-loop: part of, IEA
- Bta-Mir-135-P4_pre stem-loop: part of, IEA
- Bta-Mir-136-v2_pre stem-loop: part of, IEA
- Bta-Mir-137-P1-v1_pre stem-loop: part of, IEA
- Bta-Mir-137-P1-v2_pre stem-loop: part of, IEA
- Bta-Mir-138-P1_pre stem-loop: part of, IEA
- Bta-Mir-138-P2_pre stem-loop: part of, IEA
- Bta-Mir-1388_pre stem-loop: part of, IEA
- Bta-Mir-139_pre stem-loop: part of, IEA
- Bta-Mir-142-P2-v3_pre stem-loop: part of, IEA
- Bta-Mir-142-P2-v4_pre stem-loop: part of, IEA
- Bta-Mir-143_pre stem-loop: part of, IEA
- Bta-Mir-144-v2_pre stem-loop: part of, IEA
- Bta-Mir-145_pre stem-loop: part of, IEA
- Bta-Mir-146-P1_pre stem-loop: part of, IEA
- Bta-Mir-147_pre stem-loop: part of, IEA
- Bta-Mir-148-P1_pre stem-loop: part of, IEA
- Bta-Mir-148-P3_pre stem-loop: part of, IEA
- Bta-Mir-148-P4_pre stem-loop: part of, IEA
- Bta-Mir-15-P1c_pre stem-loop: part of, IEA
- Bta-Mir-15-P1d_pre stem-loop: part of, IEA
- Bta-Mir-15-P2a_pre stem-loop: part of, IEA
- Bta-Mir-15-P2b_pre stem-loop: part of, IEA
- Bta-Mir-15-P2c_pre stem-loop: part of, IEA
- Bta-Mir-15-P2d_pre stem-loop: part of, IEA
- Bta-Mir-153-P1_pre stem-loop: part of, IEA
- Bta-Mir-153-P2_pre stem-loop: part of, IEA
- Bta-Mir-154-P19_pre stem-loop: part of, IEA
- Bta-Mir-154-P21_pre stem-loop: part of, IEA
- Bta-Mir-154-P23_pre stem-loop: part of, IEA
- Bta-Mir-154-P24_pre stem-loop: part of, IEA
- Bta-Mir-154-P26_pre stem-loop: part of, IEA
- Bta-Mir-154-P27_pre stem-loop: part of, IEA
- Bta-Mir-154-P28_pre stem-loop: part of, IEA
- Bta-Mir-154-P29_pre stem-loop: part of, IEA
- Bta-Mir-154-P3-v1_pre stem-loop: part of, IEA
- Bta-Mir-154-P3-v2_pre stem-loop: part of, IEA
- Bta-Mir-154-P32_pre stem-loop: part of, IEA
- Bta-Mir-154-P33_pre stem-loop: part of, IEA
- Bta-Mir-154-P35_pre stem-loop: part of, IEA
- Bta-Mir-154-P6a-v2_pre stem-loop: part of, IEA
- Bta-Mir-154-P9_pre stem-loop: part of, IEA
- Bta-Mir-155_pre stem-loop: part of, IEA
- Bta-Mir-17-P1a_pre stem-loop: part of, IEA
- Bta-Mir-17-P1c_pre stem-loop: part of, IEA
- Bta-Mir-17-P1d_pre stem-loop: part of, IEA
- Bta-Mir-17-P2a_pre stem-loop: part of, IEA
- Bta-Mir-17-P2c_pre stem-loop: part of, IEA
- Bta-Mir-17-P4a_pre stem-loop: part of, IEA
- Bta-Mir-17-P4c_pre stem-loop: part of, IEA
- Bta-Mir-17-P4d_pre stem-loop: part of, IEA
- Bta-Mir-181-P1a_pre stem-loop: part of, IEA
- Bta-Mir-181-P1b_pre stem-loop: part of, IEA
- Bta-Mir-181-P1c_pre stem-loop: part of, IEA
- Bta-Mir-184_pre stem-loop: part of, IEA
- Bta-Mir-187_pre stem-loop: part of, IEA
- Bta-Mir-19-P1a_pre stem-loop: part of, IEA
- Bta-Mir-19-P2a_pre stem-loop: part of, IEA
- Bta-Mir-19-P2c_pre stem-loop: part of, IEA
- Bta-Mir-191_pre stem-loop: part of, IEA
- Bta-Mir-192-P2_pre stem-loop: part of, IEA
- Bta-Mir-192-P4_pre stem-loop: part of, IEA
- Bta-Mir-193-P2a_pre stem-loop: part of, IEA
- Bta-Mir-193-P2b_pre stem-loop: part of, IEA
- Bta-Mir-194-P2_pre stem-loop: part of, IEA
- Bta-Mir-194-P4_pre stem-loop: part of, IEA
- Bta-Mir-197_pre stem-loop: part of, IEA
- Bta-Mir-199-P1-v2_pre stem-loop: part of, IEA
- Bta-Mir-199-P2-v3_pre stem-loop: part of, IEA
- Bta-Mir-199-P3-v2_pre stem-loop: part of, IEA
- bta-mir-199a-1 (ENSBTAG00000029931.2): part of, IEA
- Bta-Mir-202_pre stem-loop: part of, IEA
- Bta-Mir-203-v1_pre stem-loop: part of, IEA
- bta-mir-204 (ENSBTAG00000029862.2): part of, IEA
- Bta-Mir-204-P1_pre stem-loop: part of, IEA
- Bta-Mir-204-P2_pre stem-loop: part of, IEA
- Bta-Mir-205-P4_pre stem-loop: part of, IEA
- Bta-Mir-210_pre stem-loop: part of, IEA
- bta-mir-214 (ENSBTAG00000029886.2): part of, IEA
- Bta-Mir-214-v1_pre stem-loop: part of, IEA
- Bta-Mir-218-P2_pre stem-loop: part of, IEA
- Bta-Mir-218-P4_pre stem-loop: part of, IEA
- Bta-Mir-219-P2-as_pre stem-loop: part of, IEA
- Bta-Mir-219-P2_pre stem-loop: part of, IEA
- Bta-Mir-21_pre stem-loop: part of, IEA
- Bta-Mir-22-P1b_pre stem-loop: part of, IEA
- Bta-Mir-221-P1a_pre stem-loop: part of, IEA
- Bta-Mir-221-P2a_pre stem-loop: part of, IEA
- Bta-Mir-223_pre stem-loop: part of, IEA
- Bta-Mir-224_pre stem-loop: part of, IEA
- Bta-Mir-23-P3_pre stem-loop: part of, IEA
- Bta-Mir-24-P2_pre stem-loop: part of, IEA
- Bta-Mir-24-P3_pre stem-loop: part of, IEA
- Bta-Mir-26-P1_pre stem-loop: part of, IEA
- Bta-Mir-26-P2_pre stem-loop: part of, IEA
- Bta-Mir-26-P4_pre stem-loop: part of, IEA
- Bta-Mir-27-P2_pre stem-loop: part of, IEA
- Bta-Mir-27-P3_pre stem-loop: part of, IEA
- Bta-Mir-29-P1b-v1_pre stem-loop: part of, IEA
- Bta-Mir-29-P1b-v2_pre stem-loop: part of, IEA
- Bta-Mir-29-P1d7-v1_pre stem-loop: part of, IEA
- Bta-Mir-29-P1d7-v2_pre stem-loop: part of, IEA
- Bta-Mir-29-P2b_pre stem-loop: part of, IEA
- Bta-Mir-29-P2d7_pre stem-loop: part of, IEA
- Bta-Mir-29-P2d8_pre stem-loop: part of, IEA
- bta-mir-29b-1 (ENSBTAG00000029980.2): part of, IEA
- Bta-Mir-30-P1a_pre stem-loop: part of, IEA
- Bta-Mir-30-P1b_pre stem-loop: part of, IEA
- Bta-Mir-30-P1d_pre stem-loop: part of, IEA
- Bta-Mir-30-P2a_pre stem-loop: part of, IEA
- Bta-Mir-30-P2b_pre stem-loop: part of, IEA
- Bta-Mir-30-P2d_pre stem-loop: part of, IEA
- Bta-Mir-320-P1d_pre stem-loop: part of, IEA
- bta-mir-324 (ENSBTAG00000029812.2): part of, IEA
- Bta-Mir-324_pre stem-loop: part of, IEA
- bta-mir-326 (ENSBTAG00000029833.2): part of, IEA
- Bta-Mir-326_pre stem-loop: part of, IEA
- Bta-Mir-328_pre stem-loop: part of, IEA
- Bta-Mir-32_pre stem-loop: part of, IEA
- Bta-Mir-33-P1_pre stem-loop: part of, IEA
- Bta-Mir-33-P3_pre stem-loop: part of, IEA
- Bta-Mir-330-v1_pre stem-loop: part of, IEA
- Bta-Mir-335_pre stem-loop: part of, IEA
- Bta-Mir-338-P2-as_pre stem-loop: part of, IEA
- Bta-Mir-338-P2_pre stem-loop: part of, IEA
- Bta-Mir-342_pre stem-loop: part of, IEA
- Bta-Mir-345_pre stem-loop: part of, IEA
- bta-mir-3604-1 (ENSBTAG00000029890.4): part of, IEA
- Bta-Mir-361-v1_pre stem-loop: part of, IEA
- Bta-Mir-361-v2_pre stem-loop: part of, IEA
- Bta-Mir-362-P3a-v1_pre stem-loop: part of, IEA
- Bta-Mir-362-P3b-v1_pre stem-loop: part of, IEA
- Bta-Mir-375_pre stem-loop: part of, IEA
- Bta-Mir-383-v1_pre stem-loop: part of, IEA
- Bta-Mir-383-v2_pre stem-loop: part of, IEA
- Bta-Mir-423_pre stem-loop: part of, IEA
- Bta-Mir-425_pre stem-loop: part of, IEA
- Bta-Mir-430-P1_pre stem-loop: part of, IEA
- Bta-Mir-430-P2_pre stem-loop: part of, IEA
- Bta-Mir-430-P3_pre stem-loop: part of, IEA
- Bta-Mir-430-P4_pre stem-loop: part of, IEA
- Bta-Mir-433_pre stem-loop: part of, IEA
- Bta-Mir-450-P1_pre stem-loop: part of, IEA
- Bta-Mir-450-P2_pre stem-loop: part of, IEA
- Bta-Mir-455-v1_pre stem-loop: part of, IEA
- Bta-Mir-455-v2_pre stem-loop: part of, IEA
- Bta-Mir-486_pre stem-loop: part of, IEA
- Bta-Mir-491_pre stem-loop: part of, IEA
- Bta-Mir-499_pre stem-loop: part of, IEA
- Bta-Mir-504-v1_pre stem-loop: part of, IEA
- Bta-Mir-504-v2_pre stem-loop: part of, IEA
- Bta-Mir-505-v1_pre stem-loop: part of, IEA
- Bta-Mir-541_pre stem-loop: part of, IEA
- Bta-Mir-542_pre stem-loop: part of, IEA
- Bta-Mir-551-P2_pre stem-loop: part of, IEA
- Bta-Mir-615_pre stem-loop: part of, IEA
- Bta-Mir-628_pre stem-loop: part of, IEA
- Bta-Mir-671_pre stem-loop: part of, IEA
- Bta-Mir-8-P1a_pre stem-loop: part of, IEA
- Bta-Mir-8-P1b_pre stem-loop: part of, IEA
- Bta-Mir-8-P2a_pre stem-loop: part of, IEA
- Bta-Mir-8-P2b_pre stem-loop: part of, IEA
- Bta-Mir-877_pre stem-loop: part of, IEA
- Bta-Mir-9-P1_pre stem-loop: part of, IEA
- Bta-Mir-9-P2_pre stem-loop: part of, IEA
- Bta-Mir-9-P3_pre stem-loop: part of, IEA
- Bta-Mir-92-P1a_pre stem-loop: part of, IEA
- Bta-Mir-92-P1c_pre stem-loop: part of, IEA
- Bta-Mir-92-P2a_pre stem-loop: part of, IEA
- Bta-Mir-92-P2d_pre stem-loop: part of, IEA
- Bta-Mir-96-P1_pre stem-loop: part of, IEA
- Bta-Mir-96-P3-v1_pre stem-loop: part of, IEA
- Bta-Mir-96-P3-v2_pre stem-loop: part of, IEA
- bta-mir-99a (ENSBTAG00000029768.2): part of, IEA
- lncRNA (ENSBTAG00000048952.1): part of, IEA
- lncRNA (ENSBTAG00000050297.1): part of, IEA
- lncRNA (ENSBTAG00000050626.1): part of, IEA
- lncRNA (ENSBTAG00000053457.2): part of, IEA
- lncRNA (ENSBTAG00000058277.1): part of, IEA
- lncRNA (ENSBTAG00000060344.1): part of, IEA
- lncRNA (ENSBTAG00000063375.1): part of, IEA
- lncRNA (ENSBTAG00000064207.1): part of, IEA
- lncRNA (ENSBTAG00000064375.1): part of, IEA
- lncRNA (ENSBTAG00000064787.1): part of, IEA
- lncRNA (ENSBTAG00000065396.1): part of, IEA
- lncRNA (ENSBTAG00000065774.1): part of, IEA
- lncRNA (ENSBTAG00000066505.1): part of, IEA
- lncRNA (ENSBTAG00000067147.1): part of, IEA
- lncRNA (ENSBTAG00000069516.1): part of, IEA
- long non-coding RNA NONBTAT015036.2: part of, IEA
- long non-coding RNA NONBTAT023721.2: part of, IEA
- microRNA 101-2 (ENSBTAG00000029932.2): part of, IEA
- microRNA 183 (ENSBTAG00000029762.2): part of, IEA
- microRNA 197 (ENSBTAG00000029921.3): part of, IEA
- microRNA 200b (ENSBTAG00000030062.2): part of, IEA
- microRNA 203b (ENSBTAG00000054619.1): part of, IEA
- microRNA 22 (ENSBTAG00000029930.2): part of, IEA
- microRNA 29a (ENSBTAG00000029884.3): part of, IEA
- microRNA 29a (ENSBTAG00000029884.4): part of, IEA
- microRNA 3074 (ENSBTAG00000029954.3): part of, IEA
- microRNA 30e (ENSBTAG00000029871.2): part of, IEA
- microRNA 346 (ENSBTAG00000029842.2): part of, IEA
- microRNA 542 (ENSBTAG00000030024.4): part of, IEA
- microRNA 7-1 (ENSBTAG00000029909.2): part of, IEA
- microRNA bta-mir-1197 precursor: part of, IEA
- microRNA bta-mir-148c precursor: part of, IEA
- microRNA bta-mir-148d precursor: part of, IEA
- microRNA bta-mir-191b precursor: part of, IEA
- microRNA bta-mir-219b precursor: part of, IEA
- microRNA bta-mir-299 precursor (bta-mir-299-2): part of, IEA
- microRNA bta-mir-3065 precursor: part of, IEA
- microRNA bta-mir-329a precursor: part of, IEA
- microRNA bta-mir-329b precursor: part of, IEA
- microRNA bta-mir-3578 precursor: part of, IEA
- microRNA bta-mir-3596 precursor: part of, IEA
- microRNA bta-mir-3600 precursor: part of, IEA
- microRNA bta-mir-3601 precursor: part of, IEA
- microRNA bta-mir-3604 precursor (bta-mir-3604-1): part of, IEA
- microRNA bta-mir-3604 precursor (bta-mir-3604-2): part of, IEA
- microRNA bta-mir-362 precursor: part of, IEA
- microRNA bta-mir-376a precursor: part of, IEA
- microRNA bta-mir-376b precursor: part of, IEA
- microRNA bta-mir-376c precursor: part of, IEA
- microRNA bta-mir-376d precursor: part of, IEA
- microRNA bta-mir-376e precursor: part of, IEA
- microRNA bta-mir-409b precursor: part of, IEA
- microRNA bta-mir-411a precursor: part of, IEA
- microRNA bta-mir-485 precursor: part of, IEA
- microRNA bta-mir-495 precursor: part of, IEA
- microRNA bta-mir-543 precursor: part of, IEA
- microRNA let-7c (ENSBTAG00000029912.2): part of, IEA
- microRNA let-7i (ENSBTAG00000029994.2): part of, IEA
- miRNA (ENSBTAG00000029864.2, ENSBTAG00000049885.1): part of, IEA
- miRNA (ENSBTAG00000036381.2): part of, IEA
- miRNA (ENSBTAG00000038423.3): part of, IEA
- miRNA (ENSBTAG00000039219.2): part of, IEA
- miRNA (ENSBTAG00000045718.2): part of, IEA
- miRNA (ENSBTAG00000046428.2): part of, IEA
- partial LINC24061-V1: part of, IEA
- PEG11 antisense RNA (PEG11AS): part of, IEA
- pri-miR-21 transcript variant 1: part of, IEA
- pri-miR-21 transcript variant 2: part of, IEA

GO term: RISC complex
A ribonucleoprotein complex that contains members of the Argonaute family of proteins, small interfering RNAs (siRNAs) or microRNAs (miRNAs), and miRNA or siRNA-complementary mRNAs, in addition to a number of accessory factors. The RISC complex is involved in posttranscriptional repression of gene expression through downregulation of translation or induction of mRNA degradation.
Identifier: GO:0016442
Synonyms: RNA-induced silencing complex
Parent terms: is a RNAi effector complex
